Gene set: Ascites
Species: Homo sapiens
Database: Harmonizome dataset CTD Gene-Disease Associations
Description: Accumulation of serous fluid in the spaces between tissues and organs in the cavity of the abdomen. (BRENDA Tissue and Enzyme Source Ontology, BTO_0000091)
Link: http://ctdbase.org/detail.go?type=disease&acc=MESH:D001201
Set type: disease
Association: gene-disease associations by manual literature curation
Measurement: association by literature curation

Genes (644):
CHRM3, TNF, CASP3, ABCB1, BAX, BCL2, ABCC2, VEGFA, HMOX1, TGFB1, SOD2, AKT1, CYP1A2, CDKN1A, IL6, MYC, BCL2L1, CASP9, TP53, CCL2, CAT, CASP8, CASP7, IL1B, GSTP1,
CYP3A4, NFE2L2, PTGS2, ALB, CCNE1, IGF1, IFNG, GADD45A, DDIT3, AGT, JUN, UGT1A1, PARP1, MCL1, SERPINE1, EGR1, TNFRSF10B, ABCG2, IL10, MAPK1, VCAM1, F3, CYP2C9, PCNA, STAT3,
NQO1, FAS, IL1A, MAPK3, ABCC4, CASP6, NR1I2, FOS, NR3C1, CXCL8, IL4, CCND1, RB1, CCND3, RELA, CYP1A1, GCLC, G6PD, PPARG, NFKB1, FGF2, CTNNB1, EDN1, LEP, BIRC5,
CDH1, NOS2, CDKN1B, EGFR, NOS3, BID, AQP2, CDK2, FN1, GSTM1, CFLAR, CYP1B1, NFKBIA, HIF1A, COL3A1, GPX1, ABCC3, FASLG, SLC22A2, XIAP, SLC2A3, TAGLN, SLC22A8, TNFSF10, HSPB1,
SLC3A2, COL1A1, GCLM, ABCC5, CYCS, EPO, HSD11B2, THBS1, SCD, CDKN2A, RRM2, ABCC1, GDF15, GJA1, STAT1, BAK1, NPPA, MPO, GSK3B, HRAS, ICAM1, NUPR1, PPARA, ALDH1A1, MDM2,
MMP2, PMAIP1, CD44, HSPA5, SLC22A6, PRKCD, NR0B2, LOX, TEX261, REN, TYMS, HMGCR, MT1A, TCF7L2, ATF3, TNFAIP3, HERPUD1, APAF1, SOD1, IL2, FABP1, CCNG1, CCN2, BIRC2, SAT1,
H2AX, TOP2A, IL5, BAD, TLR4, VIM, CHEK2, CXCL2, TIMP1, CEBPB, SLC22A5, E2F1, DFFA, HBB, CHEK1, GSR, GPT, TNFSF9, LSS, LHB, TIMP2, SLC22A1, ACTA2, ALAS2, RPS6KB1,
EGF, ECHS1, FLT1, STBD1, CTH, SLC2A2, ABCB11, PRNP, IGFBP3, MT2A, HSPD1, CASP2, SRC, GSTT1, PTK2, CYP2E1, BBC3, ID3, MMP1, ARC, MAP3K1, DLC1, PLA2G2A, AKT2, BCL2L11,
MAP2K2, KEAP1, CD55, ASNS, MMP9, EIF1, INHBE, PPP1R15A, CYP3A5, SLC30A1, EDNRB, KCNH2, NBN, DUSP1, GARIN1B, MAPK8, HPSE, ENTPD5, PHYH, CDK4, FASN, ERBB2, CCNG2, CTSB, SP1,
UGT1A6, BUB3, DCAF8, TF, PTGS1, TOB1, IGF1R, MAPK9, EIF1AX, DEPP1, CCNA2, CITED2, SQSTM1, FOSL1, APP, DPYD, COL1A2, AIFM1, TXNRD1, CYP2D6, ANGPT1, CASP1, CBR1, INHBA, PLAU,
HMGB1, STAT6, MAPK14, NR5A2, SRI, DHFR, RPL6, XRCC5, MTOR, SPARC, S100A9, CDK1, EDNRA, LCORL, REL, FSHB, CALR, MAP2K1, ATP2A2, SLC2A1, FGF1, HSPA8, PRC1, ADA, RHOA,
ADM, CYP2C19, ARNT, APOE, PROC, JAK2, CHUK, APOB, XDH, CLU, TPMT, PRKCI, SOS1, NPPB, H1-10, ANXA4, SMAD7, UBA52, FADS1, TXNIP, BCL2L12, BDKRB2, CCNB2, ODC1, STAR,
GPX3, IMPDH2, TRPV6, GOLGA8A, BRCA1, PPP1R1B, COL4A1, RANBP1, TRAP1, SOCS3, HSPA1A, TFAP2A, DICER1, SP3, GSTA1, CRYAB, FANCI, CXCL10, CDKN2C, BAG3, AKR1B1, NR3C2, HSD17B4, MAP4K4, TRIB3,
IGFBP1, DCT, MYH7, ACO2, HMGCS1, MGMT, ATF4, TPI1, IFNA1, CDK5, DLAT, HSPA12A, CCL3, CPT1A, ATM, CYP26A1, UNG, TNFRSF10A, TRIM2, CCL1, GSTA2, ATP1A1, CDC25B, PLN, ACE,
EPHX1, HNF4A, HMGB2, CREM, EPOR, NPC2, FOXO1, CSF2, NPHS1, CDC6, ESR1, PPIF, RBM17, ITPR1, DNAJB9, MSMO1, LMNA, MANBA, FDXR, ELF3, YPEL3, GSS, NOS1, INS, SRM,
MBP, MMP14, ALAS1, GNAS, BIRC3, MTR, CTSL, OAT, LDLR, GNAI2, ABCB4, CYP2C8, FDFT1, PRKCA, GSTM2, HTRA1, ZMAT3, MVP, TEK, CREBBP, MED31, MKI67, MAP2K3, PPARD, NAIP,
AR, CDK6, RPS6, PARK7, MAPK10, BBS4, GAPDH, CYP11A1, KLHL24, ATF5, APOA1, PLAT, ARG1, BNIP3, PLA2G4A, CUL4A, STMN1, PRKCB, RAD51, HSPA4L, AQP11, GPX2, ADRB1, KRT18, ZEB1,
MALT1, RAC1, PDCD1LG2, TAP1, ITGA5, PPP3CA, ANXA5, TGFA, FLRT2, DRAM1, RBL2, FTH1, TGM2, CCNB1, AGER, TYMP, SLC7A11, PPARGC1A, TXN, MFN1, AQP8, LTA, ACAT2, RGS4, UBC,
EIF2A, EPCAM, HSPB8, GDPD3, TRIM63, TH, CPN1, TJP3, PPP1R2, PDIA4, WEE1, HSPA1B, DYNC1H1, POR, CYP2B6, VDR, EIF4EBP1, MAOA, HSP90B1, MACF1, TOP1, RXRG, TAT, GCKR, CSTF3,
SLC22A7, SGK1, IGFBP4, SNCA, PCK1, GAS6, SKP2, SLC20A1, TTR, C21orf91, SLC12A3, TGFBI, BHMT, CCND2, DKK1, BCL2A1, IL12A, PRL, IL17A, GSTT2, OAF, KCNA5, CYLD, LCN2, SESN2,
SERPINH1, KLF10, PPM1A, ID2, PDCD4, SCNN1A, DDX5, NPR1, TCF3, DPP4, GBP1, EIF4B, DPYSL4, FABP3, BBOX1, DDIT4, STX3, TMEM184B, FABP4, UCP2, KRT19, DNAJA1, MMP3, FNBP1, IREB2,
HNRNPA1, AKR1C3, FADD, SERPINB2, HSP90AA1, BDNF, THRSP, E2F3, PTPRK, CD86, RIPK1, MAP3K7, EHHADH, GFAP, HDAC1, HS2ST1, HPN, ARHGDIB, PLA1A, GAD1, SLC1A2, KLF4, F2, CCL5, GSTA4,
APOA4, ERCC1, DNAJA2, CAD, CEBPA, LAMB1, GRB14, GLDC, RPS27L, SRGN, NIBAN1, LOXL4, AZIN1, COL4A4, RAF1, ADRB2, RETSAT, UBE2C, PRDX6, SPON1, ACHE, CCL4, FAM171A1, LAMC1, BGN,
AURKA, TP53INP1, SERPIND1, ACADM, ZBTB24, NSMCE4A, CCL11, GOT1, GOT2, IVL, DST, SPP1, TNFRSF1A, CALCA, CROT, TDO2, RRM2B, ATP8B1, CPPED1, EPM2AIP1, NRG1, PDS5B, REPIN1, ANGPT2, FMO2,
KIF15, CALD1, KLK3, PGD, BACH1, ANKRD1, IGFALS, NGF, SPATA18, IGFBP7, GRHL3, BMP4, TPM1, BTG3, GRB10, PLK4, FOXO3, AVP, RBBP4, MT1G, CD36, DMXL2, PRR13, LMCD1, PROCR,
TJP1, AHCY, KLF6, CKAP2, DCLK1, IL18, WIPI1, POLA1, KYNU, MLX, CES2, RPL34, JUND, UTP20, NRAS, CRABP2, RIPPLY3, HTR3A, LGALS3
